Organism: Homo sapiens
Source: Harmonizome dataset NURSA Protein Complexes
Set type: protein complex
Association: protein-protein complex associations by identification of protein in complex recovered using IP-MS
Measurement: protein complex by immuno-precipitation followed by mass spectrometry

Genes (325):
ARG1, DIAPH3, RBM10, TKT, CCT4, SCYL2, RPS8, CDC6, NOLC1, PBRM1, COLGALT1, PDCD10, SEC16A, MATR3, NELFB, DSG1, RANGAP1, YWHAZ, ENO1, SEPTIN2, VPS13A, ZNF318, DYNC1H1, CCT3, LDHA,
HNRNPU, HNRNPA2B1, TMPO, MAGED2, CSRP1, RUVBL2, EIF4A2, ARHGAP24, CNOT1, PHKG2, PRDX1, RAP1GAP, THOP1, USO1, FIP1L1, ANAPC4, BUB3, HSPA8, TUBB4B, KIF23, EIF2S1, CTTNBP2, DHX15, RAN, NOL8,
C4B, SCAF8, EEF1A2, MTA2, DSP, DDX52, NUMA1, STRIP2, GTF3C3, NHP2, DDX3X, GTF2I, TCP1, HSP90AA1, XPO1, CTTNBP2NL, BAG6, API5, HNRNPD, LCN1, EEF1G, RPL31, MAD1L1, HSPA1B, SNU13,
PLOD1, RPL6, DYNLL2, CAPN1, STRN, PHKB, CPSF7, MAT2B, CBR1, MOB4, JUP, STRIP1, PPP2CA, PEBP1, RACGAP1, HNRNPM, TARDBP, PPP2R1A, CAPZB, DDX46, DMAP1, RCOR1, MTREX, MKI67, CKAP5,
RPL11, HSPA1A, MLH1, NUCLEOLIN, HNRNPA1, NUP153, VIM, SMC3, DIAPH1, WDR5, TJP1, DNM2, EEF1D, ZNF43, UBXN1, RPS4X, RPL12, LARS1, NOP10, H2BC13, PKP1, PCBP1, RPSA, CPSF6, EFTUD2,
HSP90AB1, CDC42BPA, FEN1, SHMT2, DDX17, PKP3, RPS4Y1, CTTN, CAPZA1, ANXA3, POLDIP3, SEPTIN9, PARD6G, PLIN3, PFKL, HNRNPC, PUF60, TTN, STRN4, INTS1, HSPB1, TRIP13, NUDT21, GANAB, PRDX2,
RFC3, TAF15, ARHGEF2, GAPDH, FLNA, LDHB, RBM39, HNRNPK, AHNAK, RBM14, RPS14, CCT6A, FGFR1OP2, SFXN3, DDB1, RFX5, NUP155, RPS27A, HSPD1, NAT10, CDSN, PLOD3, RXRB, TUBB, SRSF3,
ACTB, ELAVL1, SPAG5, HSPA9, KIF2C, ZC2HC1A, EIF4A3, RAVER1, STRN3, UBQLN1, TRIM21, RPL8, ARID4B, BEND3, RPS2, HSPA5, TUBA1C, HNRNPF, KARS1, FASN, PRPF8, MYH9, PABPC1, SET, PSMC6,
SFPQ, RBMXL1, H2AZ2, MDH1, TUBA3E, PARP1, SP1, TOP1, KHDRBS1, TUBA1B, RPL27, PUM1, DIDO1, TOP2A, PPP1CC, RANBP2, CLASP2, SNRPA, RPRD2, EWSR1, DDIT4, HNRNPR, RFC2, EEA1, HELLS,
SHANK1, TEP1, CTNND1, DHX9, PGK1, NT5C2, LMNA, RIF1, SAFB, GATAD2A, RRN3, RBBP5, YWHAE, TAGLN2, CCT2, CCT8, MYH14, ELOB, IPO8, PCBP2, FAM133B, CYP2W1, SMARCC2, RRM2, DCD,
PPIE, DDX5, HRNR, FLG2, CPAP, PATL1, RFC1, IQGAP1, SF3B3, SMARCA4, CDC5L, FHL3, TRIM28, TOP2B, INTS4, ALDOA, RPLP0, SF3B1, PHKA2, SRP68, TUBB2A, DOCK7, CCAR2, YWHAG, RFC4,
NOP56, RPL7A, KPNB1, NACA, PKM, MSH2, NDRG1, NOP58, GTF3C2, TUBB3, YWHAQ, HLTF, ANXA2, EXOSC6, GATAD2B, TPI1, DDX3Y, SLTM, UBA1, RPL7, RCN1, HSPA6, RPL19, ANXA1, DKC1,
HSP90B1, EEF2, LYZ, ILF2, HDAC1, XAB2, DDX21, HCFC1, EEF1A1, PRPF40A, HNRNPUL1, TAF6, ISY1, CLASP1, HSPA1L, U2AF1, NPM1, KHSRP, PTBP1, FUBP1, ACTC1, RBM25, FNBP4, MCTP2, RPS6

Gene list: BL322 (MLH1)
